Curated Gene Ontology annotations of one organism
Evidence codes: EXP inferred from experiment; IDA direct assay

3-alpha-hydroxycholanate dehydrogenase activity (molecular function, GO:0047043)
- Elen_0690 (3alpha-hydroxysteroid dehydrogenase): enables, IDA (part of bile acid metabolic process; has input lithocholate; has output 3-oxo-5beta-cholanate) PMID:35296854; enables, EXP PMID:26192599

oxidoreductase activity, acting on the CH-OH group of donors, NAD or NADP as acceptor (molecular function, GO:0016616)
- Elen_1325 (3beta-hydroxysteroid dehydrogenase 2): enables, IDA (part of bile acid metabolic process; has input 3-oxo-5beta-cholanate; has output isolithocholate) PMID:35296854

phosphoribosyl 1,2-cyclic phosphate 1,2-diphosphodiesterase activity (molecular function, GO:0102561)
- phnPP (Phosphoribosyl 1,2-cyclic phosphate 1,2-diphosphodiesterase): enables, IDA PMID:24147537

bile acid metabolic process (biological process, GO:0008206)
- Elen_1325: involved in, IDA PMID:35296854
- Elen_0690: involved in, IDA PMID:35296854

Organism: Eggerthella lenta DSM 2243
